myelofibrosis
Homo sapiens, Harmonizome dataset HPO Gene-Disease Associations

A myeloma that is located_in the bone marrow which results_in bone marrow being replaced by fibrous (scar) tissue. (Human Disease Ontology, DOID_4971)

Link: http://compbio.charite.de/hpoweb/showterm?id=HP:0011974
Set type: phenotype
Association: gene-phenotype associations by mapping disease genes to disease phenotypes
Measurement: association by data aggregation

Genes (7):
- CALR (calreticulin)
- GFI1B (growth factor independent 1B transcriptional repressor)
- JAK2 (Janus kinase 2)
- MPL (MPL proto-oncogene, thrombopoietin receptor)
- NBEAL2 (neurobeachin like 2)
- SH2B3 (SH2B adaptor protein 3)
- TBXAS1 (thromboxane A synthase 1)
